# skeletal muscle degeneration

Organism: Mus musculus
Source: Mouse Genome Informatics, Mammalian Phenotype annotations of single-gene genotypes

pathological deterioration of skeletal muscle tissue, often accompanied by loss of function

Genes whose perturbation gives this phenotype (11):
- Acvr1 (activin A receptor, type 1): Acvr1<tm1Emsh>/Acvr1<+> PMID:22508565
- Arsb (arylsulfatase B): Arsb<m1J>/Arsb<m1J>
- Capn3 (calpain 3): Capn3<tm1.1Hiso>/Capn3<tm1.1Hiso> PMID:20592470
- Des (desmin): Des<tm1.1Ccrs>/Des<tm1.1Ccrs> PMID:25394388
- Dmd (dystrophin, muscular dystrophy): Dmd<mdx>/Dmd<mdx> PMID:26566673
- Hat1 (histone aminotransferase 1): Hat1<tm1.1Mrpa>/Hat1<+> PMID:31290578
- Hmbs (hydroxymethylbilane synthase): Hmbs<tm2Uam>/Hmbs<tm3Uam> PMID:8563760
- Large1 (LARGE xylosyl- and glucuronyltransferase 1): Large1<myd-3J>/Large1<myd-3J>
- Lmna (lamin A): Lmna<tm2Stw>/Lmna<tm2Stw> PMID:12748643
- Ryr1 (ryanodine receptor 1, skeletal muscle): Ryr1<tm1.1Dhm>/Ryr1<tm1.1Dhm> PMID:18003898
- Samd1 (sterile alpha motif domain containing 1): Samd1<tm1Pfi>/Samd1<tm1Pfi> PMID:36810619

Further genes annotated to more specific terms (19):
Ank1 Asnsd1 Bag3 Cfl2 Coq8a Dysf Epg5 Fkrp Flnc Hoxb1 Hprt1 Hspb8 Klhl31 Myh4 Myof Pfkm Sgcb Synm Zfp106

Identifier: MP:0009415
Parent terms: is a muscle degeneration; is a abnormal skeletal muscle morphology
Child terms with annotated genes: skeletal muscle fiber degeneration (22); facial muscle degeneration (1)
